# ginsenoside Rf

Organism: Homo sapiens
Source: Harmonizome dataset CTD Gene-Chemical Interactions
Set type: chemical
Association: gene-chemical associations by manual literature curation
Measurement: association by literature curation

A ginsenoside found in Panax ginseng and Panax japonicus var. major that is dammarane which is substituted by hydroxy groups at the 3beta, 6alpha, 12beta and 20 pro-S positions, in which the hydroxy group at position 6 has been converted to the corresponding beta-D-glucopyranosyl-(1->2)-beta-D-glucopyranoside, and in which a double bond has been introduced at the 24-25 position. (Chemical Entities of Biological Interest Ontology, CHEBI_67986)

Genes (4):
APOA1, APOC3, KCNH2, PPARA

Link: http://ctdbase.org/detail.go?type=chem&acc=C055328
